monoamine transmembrane transporter activity
Homo sapiens, Harmonizome dataset GO Molecular Function Annotations 2015

Catalysis of the transfer of monoamines, organic compounds that contain one amino group that is connected to an aromatic ring by an ethylene group (-CH2-CH2-), from one side of the membrane to the other. (Gene Ontology, GO_0008504)

Link: http://amigo.geneontology.org/amigo/term/GO:0008504
Set type: molecular function

Genes (8):
- SLC6A3 (solute carrier family 6 member 3)
- SLC22A1 (solute carrier family 22 member 1)
- SLC22A3 (solute carrier family 22 member 3)
- SLC6A2 (solute carrier family 6 member 2)
- SLC29A4 (solute carrier family 29 member 4)
- SLC6A4 (solute carrier family 6 member 4)
- SLC18A2 (solute carrier family 18 member A2)
- SLC18A1 (solute carrier family 18 member A1)
